Organism: Homo sapiens
Source: Probes & Drugs

Targets (6):
- CYP1A2 (cytochrome P450 family 1 subfamily A member 2): biochemical pActivity 5.45
- CYP2C19 (cytochrome P450 family 2 subfamily C member 19): biochemical pActivity 6.2
- CYP2C9 (cytochrome P450 family 2 subfamily C member 9): biochemical pActivity 5.6
- CYP2D6 (cytochrome P450 family 2 subfamily D member 6 (gene/pseudogene)): biochemical pActivity 4.85
- CYP3A4 (cytochrome P450 family 3 subfamily A member 4): biochemical pActivity 5.3
- MAPT (microtubule associated protein tau): biochemical pActivity 4.35

Compound: PD228857
